Organism: Canis lupus familiaris
Source: Gene Ontology annotations
Aspect: biological process
Evidence codes: IBA biological aspect of ancestor; IEA electronic annotation; ISS sequence or structural similarity

Genes annotated directly (6):
- LGI4 (leucine rich repeat LGI family member 4): involved in, IBA; IEA
- PI4KA (phosphatidylinositol 4-kinase alpha): involved in, IEA
- MYOC (myocilin): involved in, ISS; IEA
- PLEC (plectin): involved in, IEA
- DAG1 (dystroglycan 1): involved in, IEA
- ADGRG6 (adhesion G protein-coupled receptor G6): involved in, IBA; IEA

Further genes annotated to more specific terms (3):
NDRG1 PRX PALS1

GO term: myelination in peripheral nervous system
The process in which neuronal axons and dendrites become coated with a segmented lipid-rich sheath (myelin) to enable faster and more energetically efficient conduction of electrical impulses. The sheath is formed by the cell membranes of Schwann cells in the peripheral nervous system. Adjacent myelin segments are separated by a non-myelinated stretch of axon called a node of Ranvier.
Identifier: GO:0022011
Synonyms: peripheral nervous system myelination
Parent terms: is a peripheral nervous system axon ensheathment; is a myelination; part of Schwann cell development
Child terms with annotated genes: peripheral nervous system myelin maintenance (4)
